Transcription factor: CREM (cAMP responsive element modulator) (part 5 of 6)
Species: Homo sapiens
Database: UniBind robust binding sites
Method: ChIP-seq peaks with a well-placed motif match, within 1000 bases of a transcription start site; from most of the collection's experiments

Genes with a site, most supported first, continued:
ENSG00000259579, ENSG00000259755, SELENOS, PCSK6, PCSK6-AS1, LOC124903567, LINC02348, TM2D3, ENSG00000289028, ENSG00000226942, MPG, NPRL3, ENSG00000290010, AXIN1, PGAP6, RPL23AP5, NME4, DECR2, ENSG00000230428, CAPN15, ENSG00000277142, MIR3176, PIGQ, ENSG00000282907, MCRIP2,
WDR90, ENSG00000228201, STUB1, STUB1-DT, HAGHL, LMF1, CACNA1H, ENSG00000260403, UBE2I-AS1, BAIAP3, PERCC1, TELO2, ENSG00000280231, ENSG00000278987, MAPK8IP3-AS1, MRPS34, MEIOB, GFER, NHERF2, PKD1, MIR3180-5, RAB26, CASKIN1, MLST8, CCNF,
TEDC2-AS1, NTN3, CEMP1, PDPK1, ENSG00000260565, KCTD5, ENSG00000279901, ELOB, AC092117.1, SNORA3C, PRSS21, PKMYT1, TNFRSF12A, CLDN6, HCFC1R1, THOC6, BICDL2, LOC124900372, AC025283.2, ZNF174, ZSCAN32, IFT38, SLX4, DNASE1, LINC01569,
ENSG00000288935, DNAJA3, AC012676.3, MGRN1, EEF2KMT, AC026458.2, AC007223.1, AC005774.2, AC018767.1, METTL22, CARHSP1, AC087190.2, RNA5SP404, AC131649.1, ATF7IP2, RNU6-633P, EMP2, TVP23A, SOCS1, MIR548H2, ENSG00000262703, LITAF, TXNDC11, ENSG00000262420, GSPT1,
ENSG00000175604, AC109597.2, MIR193BHG, PKD1P6, AC126763.1, MIR3180-4, BMERB1, AC026401.1, AC026401.2, AC130651.1, CEP20, ABCC1, ARL6IP1, ENSG00000260342, ENSG00000260352, TMC5, GDE1, KNOP1, IQCK, REXO5, DNAH3, ANKS4B, LOC105371123, SMG1P3, UQCRC2,
AC092119.2, EEF2K, ENSG00000280400, USP31, SCNN1G, COG7, LOC124903667, GGA2, AC008870.1, PLK1, CHP2, ENSG00000279276, CACNG3, ENSG00000261045, IL21R-AS1, ATP2A1, ATP2A1-AS1, NFATC2IP, SLC7A5P1, ENSG00000288632, QPRT, SPN, RN7SKP127, ENSG00000281348, SEZ6L2,
TLCD3B, LOC112694756, GDPD3, CORO1A, TBC1D10B, SEPTIN1, ZNF771, AC116348.3, ENSG00000261332, ZNF747, ZNF747-DT, ENSG00000261459, ZNF764, ENSG00000288983, ORAI3, ENSG00000261487, SETD1A, AC135048.3, VKORC1, ITGAX, AC026471.4, TGFB1I1, RUSF1, RUSF1-DT, ENSG00000290413,
C2orf69P1, ENSG00000260909, ENSG00000280376, ORC6, MYLK3, LOC105371240, CBLN1, SYNAGE, ZNF423, HEATR3, ENSG00000259843, AC007610.2, TENT4B, ENSG00000261092, LINC02168, ENSG00000261047, RPGRIP1L, FTO, IRX3, AC106742.1, IRX5, ENSG00000289307, LPCAT2, SLC6A2, CES1,
GNAO1, GNAO1-DT, ENSG00000261439, OGFOD1, NUDT21, ENSG00000205361, ENSG00000291095, MT1F, CPNE2, ENSG00000260148, PLLP, CCL22, CX3CL1, DOK4, AC018552.2, ENSG00000288753, KIFC3, SPMIP8, USB1, ZNF319, MMP15, CSNK2A2, AC009107.1, SETD6, ENSG00000289004,
BEAN1-AS1, TK2, CKLF, CMTM3, NAE1, PDP2, TRADD, FBXL8, NOL3, E2F4, FHOD1, PLEKHG4, LRRC36, KCTD19, AC027682.4, GFOD2, NUTF2, EDC4, LCAT, ENSG00000289991, DPEP2NB, NFATC3, AC020978.6, ENSG00000279621, AC020978.4,
PLA2G15, RNU4-30P, SMPD3, AC099521.3, ZFP90, ENSG00000261395, HAS3, UTP4, CHTF8, DERPC, PDF, TMED6, ENSG00000259900, NFAT5, IL34, MTSS2, ENSG00000260156, ENSG00000279123, VAC14, CMTR2, LOC102723786, RNU6-208P, PHLPP2, AC009097.4, ZNF821,
IST1, HP, PMFBP1, ZFHX3, ENSG00000261227, AC009053.2, PDPR2P, AC099508.1, TMEM170A, ENSG00000261717, LINC02125, AC009139.1, NUDT7, AC027279.2, MAF, LINC01229, MAFTRR, LINC01227, C16orf46-AS1, PKD1L2, ENSG00000279841, ENSG00000197943, MLYCD, OSGIN1, NECAB2,
SLC38A8, TAF1C, ADAD2, COTL1, KLHL36, AC092275.1, AC092127.1, GSE1, GINS2, CLMB, MIR6774, AC092723.5, AC092723.4, AC135012.2, C16orf95, C16orf95-DT, ZCCHC14, ZCCHC14-DT, JPH3, LOC124903750, AC126696.1, SLC7A5, BANP, ENSG00000260420, AC134312.6,
AC138512.1, ZFPM1, SNAI3, PIEZO1, CDT1, AC135782.2, ENSG00000256982, LOC128462377, AC092120.1, CPNE7, DPEP1, VPS9D1-AS1, VPS9D1, ZNF276, MC1R, TUBB3, AC092143.2, RPH3AL, ENSG00000262294, LIAT1, AC087392.5, ABR, ENSG00000235361, MYO1C, TLCD2,
AC099684.3, ENSG00000262810, AC090617.2, AC090617.1, SRR, SGSM2, METTL16, ASPA, AC027796.1, EMC6, TAX1BP3, P2RX5, P2RX5-TAX1BP3, HASPIN, NCBP3, CAMKK1, RN7SL774P, AC091153.2, C17orf107, ENO3, SCIMP, RABEP1, LOC105371509, PIMREG, TXNDC17,
KIAA0753, LOC122526780, ASGR2, ACADVL, SLC2A4, TMEM95, AC026954.3, PLSCR3, NLGN2, TMEM256, ENSG00000262481, TMEM102, FGF11, AC113189.3, CHRNB1, CD68, FXR2, SAT2, WRAP53, KDM6B, RNF227, AC129492.2, VAMP2, ENSG00000263620, RANGRF,
ENSG00000289984, LOC124903916, KRABD2, AC135178.4, RNF222, PIK3R5, PIK3R5-DT, AC027045.2, GAS7, SCO1, ADPRM, ENSG00000264176, DNAH9, MAP2K4, RPL21P122, MIR1269B, AC005277.2, ELAC2, HS3ST3A1, PMP22, LOC124903931, ENSG00000279660, TEKT3, AC002553.1, NCOR1,
PIGL, ENSG00000239203, SNHG29, LOC124903940, RNASEH1P2, LINC03227, LINC02090, AC104024.3, MPRIP, AC104024.4, AC055811.1, PLD6, AC055811.3, NT5M, RAI1, ENSG00000280198, LLGL1, FLII, AC107982.2, ALDH3A2, AKAP10, AC004702.1, TMEM11, TMEM11-DT, ENSG00000289453,
ENSG00000274748, FTLP13, LINC02002, LOC105371597, ENSG00000266885, AC129926.2, LOC124903956, RPS16P8, ENSG00000265453, KSR1, ENSG00000263368, LYRM9, ENSG00000266202, ENSG00000265060, LOC105371712, PPY2P, TMEM97, ENSG00000273171, SARM1, SLC46A1, AC015917.2, FOXN1, PIGS, PROCA1, RAB34,
TLCD1, AC010761.2, MIR451B, MIR451A, DHRS13, PHF12, SEZ6, MYO18A, ENSG00000178082, GIT1, ANKRD13B, AC104564.4, CORO6, ENSG00000263370, RPL21P123, SSH2, AC023389.1, EFCAB5, SLC6A4, AC011840.3, ENSG00000279431, ENSG00000290928, AC127024.2, ENSG00000264538, AC138207.4,
EVI2B, EVI2A, ENSG00000278977, MIR193A, AC003101.2, ENSG00000266448, COPRS, LRRC37B, ENSG00000265574, RHOT1, LNCMB1, RHBDL3, PSMD11, AC005899.8, LOC105371734, MYO1D-DT, SPACA3, ASIC2, RAD51D, NLE1, SLFN12, SLFN13, ENSG00000275688, CCL15, CCL3,
CCL3L3, ZNHIT3, PIGW, MYO19, GGNBP2, MRM1, ENSG00000275613, LHX1, LHX1-DT, ACACA, AC243571.2, DDX52, MRPL45, MLLT6, AC006449.2, PCGF2, LASP1, RPL19, CDK12, STARD3, PNMT, PGAP3, GRB7, ENSG00000265799, MED24,
CASC3, RAPGEFL1, RARA-AS1, ENSG00000278918, IGFBP4, CCR7, KRT10, KRTAP3-1, KRTAP2-4, TBC1D3P7, KRT15, KRT42P, JUP, ODAD4, DNAJC7, KAT2A, AC099811.5, STAT5B, CAVIN1, COASY, EZH1, AC100793.4, WNK4, CNTD1, COA3,
AOC4P, IFI35, DHX8, ETV4, CD300LG, ENSG00000261514, PYY, ATXN7L3-AS1, ENSG00000267750, ITGA2B, GPATCH8, MEIOC, CCDC43, ENSG00000279879, DBF4B, GJC1, NMT1, DCAKD, SPATA32, ENSG00000291175, ARL17B, ARL17A, WNT3, EFCAB13, ENSG00000263293,
TBKBP1, LRRC46, MRPL10, ENSG00000263798, ENSG00000289599, NFE2L1, CBX1, HOXB-AS1, HOXB3, HOXB4, MIR10A, AC103702.1, HOXB6, ENSG00000244649, LINC03057, HOXB13, IGF2BP1, AC091133.3, PHB1, NGFR, AC006487.2, ENSG00000249176, DLX4, AC002401.4, PPP1R9B,
SPATA20, CACNA1G, AC005921.2, ANKRD40, ENSG00000278963, AC005920.1, AC005920.3, NME1-NME2, NME1, NME2, TOM1L1, TMEM100, PCTP, COIL, ENSG00000280028, CUEDC1, AC015813.1, ENSG00000229590, TSPOAP1, MIR142, MIR4736, SUPT4H1, SEPTIN4, ENSG00000290039, PPM1E,
MIR4729, MIR21, HEATR6, H3P42, LINC02875, TBX4, INTS2, METTL2A, MRC2, LOC107985020, TANC2, AC005972.3, LOC105371856, ACE, LIMD2, STRADA, PSMC5, FTSJ3, ICAM2, SNORD104, SNHG25, SNORA50C, ENSG00000281311, MILR1, GNA13,
RGS9, CEP112, APOH, PRKCA, ENSG00000289587, HELZ, ENSG00000266473, AC007448.5, ENSG00000264093, PITPNC1, BPTF, LRRC37A16P, AC005332.4, ENSG00000290793, SLC16A6, ABCA8, ABCA5, MAP2K6, KCNJ16, ENSG00000230258, KCNJ2, KCNJ2-AS1, SOX9-AS1, SOX9, ENSG00000227036,
ENSG00000266501, SSTR2, ENSG00000264860, AC137735.1, ENSG00000288006, RPL38, TTYH2, MGC16275, RNA5SP448, GPRC5C, CD300A, CD300C, RAB37, NAT9, SLC38A12, ATP5PD, JPT1, NUP85, MIR6785, CASKIN2, TSEN54, LLGL2, SAP30BP-AS1, GALK1, UNK,
MIR4738, UNC13D, WBP2, TRIM47, MRPL38, FBF1, SRP68, RNF157-AS1, RNF157, UBALD2, PRPSAP1, RHBDF2, PRCD, SNHG16, AC015802.4, SNORD1B, MFSD11, SRSF2, MGAT5B, AC111170.1, ENSG00000279572, LINC01973, TMC6, TK1, AFMID,
ENSG00000267737, SOCS3, SOCS3-DT, RNU6-638P, AC022966.1, TIMP2, CEP295NL, AC100788.1, ENSG00000262772, AC100791.1, LINC01979, CCDC40, TBC1D16, AC120024.1, NPTX1, RPTOR, ENSG00000289764, ENSG00000280351, AC127496.5, BAIAP2, BAIAP2-DT, TEPSIN, NDUFAF8, ENSG00000185168, AC139149.1,
FSCN2, MAFG-AS1, RAC3, DUS1L, FASN, AC132872.2, MIR6787, LINC01970, AC132872.1, TEX19, CYBC1, AC132938.6, ENSG00000279744, FN3KRP, ENSG00000263063, TBCD, ENSG00000266575, AP005262.2, LPIN2, LINC00667, ENSG00000264575, AP001496.2, ARHGAP28, PTPRM, PPP4R1,
ENSG00000263627, RAB31, TXNDC2, AP001180.2, ENSG00000263682, MIR7153, MPPE1, AP001269.4, IMPA2, ENSG00000266955, ANKRD62, LOC100533852, RNU6-324P, AP005264.1, PTPN2, CEP192, ENSG00000266969, AP005131.2, RNU6-316P, ABHD3, MIB1, GATA6-AS1, CABLES1, RIOK3, RPL23AP77,
TTC39C, ZNF521, AC021549.1, TTR, RNF125, ENSG00000263917, GAREM1, LOC112268208, ASXL3, ENSG00000267642, NOL4, AC104985.2, ENSG00000289867, ZSCAN30, ZNF271P, AC011815.1, ZNF396, AC007998.4, INO80C, ENSG00000267140, ENSG00000289891, AC090229.1, MIR3929, RMP24, ENSG00000278986,
ELP2, SLC39A6, ENSG00000288917, AC100781.1, PIK3C3, SETBP1, RNY4P37, LOXHD1, HDHD2, SKOR2, MIR4527HG, ENSG00000279250, ENSG00000267764, MIR4744, AC100778.2, RPL17-C18orf32, RPL17, SNORD58B, LIPG, ACAA2, SCARNA17, ENSG00000252139, ENSG00000267322, ENSG00000267591, CFAP53,
MRO, SMAD4, ENSG00000289868, ENSG00000280098, CCDC68, LINC01929, TCF4, BOD1L2, AC100775.1, ATP8B1-AS1, AC027097.2, ENSG00000231544, LINC01926, LOC124900406, SEC11C, AC090409.1, RELCH, PIGN, AC022726.1, AC022726.2, SERPINB2, SERPINB10, DSEL, DSEL-AS1, TMX3,
ENSG00000279221, SOCS6, LINC01909, CYB5A, AC090398.2, AC103808.3, ZNF516-AS1, ENSG00000266844, AC044873.1, AC021594.2, HSBP1L1, PARD6G, AC010641.2, SHC2, TPGS1, ENSG00000266933, CDC34, GZMM, BSG, ENSG00000267751, FGF22, RNF126, PRTN3, MED16, RNU6-9,
R3HDM4, GRIN3B, CNN2, POLR2E, CBARP, ENSG00000267778, GAMT, DAZAP1, ADAMTSL5, MBD3, UQCR11, ENSG00000267059, AC005256.1, ONECUT3, AC012615.4, ADAT3, SCAMP4, CSNK1G2-AS1, BTBD2, ENSG00000275468, DOT1L, MIR6789, AC005258.2, GADD45B, RN7SL121P,
ZNF554, TLE5, NCLN, LOC105372244, SMIM24, DOHH, TBXA2R, CACTIN-AS1, AC004637.1, ZFR2, ENSG00000289254, AC011498.3, SEMA6B, MIR7-3HG, MIR7-3, TICAM1, PLIN3, ARRDC5, UHRF1, RFX2-AS1, CLPP, AC011491.3, KHSRP, TUBB4A, RPL7P50,
TNFSF14, AC008760.2, C3, VAV1, ENSG00000269761, ENSG00000283679, INSR, ZNF358, MCOLN1, RETN, MCEMP1, AC010336.3, SNAPC2, CTXN1, ENSG00000269139, KANK3, MYO1F, ADAMTS10, ACTL9, ENSG00000275787, OR7D2, ZNF559, ZNF559-ZNF177, ZNF177, ENSG00000283108,
ZNF560, AC008567.2, ENSG00000291231, LOC124900430, RPL10P15, UBL5, OLFM2, AC020931.1, ANGPTL6, P2RY11, EIF3G, ICAM4-AS1, ICAM3, ATG4D, SLC44A2, ILF3, ILF3-DT, MIR6793, CARM1, KANK2, DOCK6, ZNF653, ENSG00000267477, CNN1, ELOF1,
ENSG00000289985, ZNF441, ZNF491, AC008543.5, ZNF439, ZNF69, ZNF433-AS1, ENSG00000286098, ZNF20, ZNF136, ZNF709, ENSG00000269755, MAN2B1, WDR83, TNPO2, PRDX2, THSD8, RTBDN, MAST1, AC092069.1, NFIX, STX10, ZSWIM4, ENSG00000267582, ENSG00000267519,
RLN3, PRKACA, LOC124904642, ADGRL1, ADGRE5, DDX39A, GIPC1, AKAP8L, ENSG00000269516, CYP4F3, CYP4F12, UCA1, CLEC4OP, ENSG00000288618, ENSG00000291059, ENSG00000279198, ENSG00000269243, ENSG00000290070, EPS15L1, C19orf44, CALR3, CHERP, AC008764.6, ENSG00000279748, NWD1,
AC008737.3, F2RL3, USE1, DDA1, BST2, BISPR, UNC13A, RPL18A, SNORA68, IL12RB1, MAST3, PIK3R2, ENSG00000268173, PDE4C, IQCN, LSM4, GDF15, MIR3189, SSBP4, ISYNA1, AC010335.1, REX1BD, TMEM59L, CRTC1, UPF1,
HOMER3, ENSG00000064489, RFXANK, BORCS8, SUGP1, MAU2, AC092067.1, ATP13A1, ZNF14, ZNF506, ENSG00000267581, ZNF93, ENSG00000267383, ZNF430, ZNF714, ZNF431, ZNF708, LOC105372321, ZNF429, AC123912.2, ENSG00000274503, ZNF100, ZNF257, AC092329.4, ZNF681,
RPSA2, ZNF726, ZNF254, AC092279.1, LINC00662, LINC02987, LOC124904682, UQCRFS1, UQCRFS1-DT, PLEKHF1, C19orf12, ENSG00000289030, AC008507.2, AC005597.1, ENSG00000267245, RHPN2, AC008738.5, AC008738.2, KCTD15, PDCD2L, ZNF599, ZNF792, HPN, FXYD5, ENSG00000288942,
CD22, FFAR1, ENSG00000288731, ENSG00000289246, LINC01766, ENSG00000226510, NPHS1, ENSG00000280194, ENSG00000267786, ENSG00000280023, TBCB, POLR2I, ENSG00000279504, CAPNS1, LINC00665, ZFP14, ENSG00000266973, ZNF790, ZNF420, AC010632.1, ZNF585A, ZNF527, ZNF781, ZNF573, ENSG00000267422,
GGN, SPRED3, RASGRP4, RYR1, AC067969.2, LOC124904710, ACTN4, CAPN12, SIRT2, NFKBIB, FBXO17, AC011455.6, FBXO27, PAK4, ENSG00000213926, ENSG00000290031, ZFP36, EID2B, AC011500.3, ENSG00000269588, ENSG00000268243, LGALS17A, AC118344.1, PRX, SERTAD1,
AC010271.2, BLVRB, SNRPA, ACTMAP, ENSG00000268797, PCAT19, LINC01480, CEACAM21, AC243960.1, CD79A, ERFL, ZNF526, PAFAH1B3, PRR19, PHLDB3, ETHE1, ZNF575, CADM4, IRGC, KCNN4, ZNF45, ZNF221, ZNF230, ZNF230-DT, ZNF224,
ZNF225-AS1, ZNF225, ZNF226, AC138470.2, ZNF227, ZNF235, ZNF112, ENSG00000267173, ZNF285, IGSF23, ENSG00000236807, LOC124900431, BCAM, APOC2, CLASRP, RNU6-611P, EXOC3L2, CKM, PPP1R13L, ERCC1, EML2, MIR330, RN7SL836P, GIPR, FBXO46,
DMWD, NOVA2, LOC93429, PPP5C, CCDC8, PNMA8A, PNMA8B, ENSG00000279161, AC008622.2, TMEM160, SAE1, MIR3190, MIR3191, LOC124904731, MEIS3, ENSG00000278999, EHD2, TPRX2, LIG1, ZSWIM9, KDELR1, SEC1P, RASIP1, FUT1, TULP2,
AC026803.1, FTL, KCNA7, PPFIA3, C19orf73, HRC, TRPM4, AC011450.1, DKKL1, KASH5, LOC101928295, PTH2, ALDH16A1, SNORD33, SNORD32A, SNORD34, SNORD35B, MIR150, PRR12, RRAS, RNU6-841P, LOC105372435, FUZ, PTOV1-AS1, IL4I1,
ATF5, NUP62, LOC124904802, ENSG00000287001, NAPSA, SPIB, TMEM277P, KLK1, KLK7, KLK8, AC011473.1, LOC100133225, MIR8074, ENSG00000267905, ETFB, ENSG00000269403, C19orf84, CEACAM18, HAS1, FPR1, ZNF613, ZNF350-AS1, ZNF614, ZNF841, ZNF480,
AC010320.3, AC010320.4, ZNF880, ZNF528, ZNF528-AS1, ZNF808, ZNF83, LOC122539214, ZNF611, ZNF321P, AC010328.1, ZNF702P, ENSG00000291131, ZNF813, ENSG00000270347, ENSG00000269842, SEPTIN7P8, MIR371A, MIR372, MIR373, LOC124904767, MIR371B, MYADM, ENSG00000228323, CACNG7,
LENG1, ENSG00000249189, CDC42EP5, LILRA2, LILRB1, ENSG00000224730, LILRB4, LILRP2, GP6, TNNT1, AC010327.5, AC010327.7, BRSK1, TMEM150B, SHISA7, ENSG00000279063, SBK3, ZNF784, ZNF580, RFPL4AP1, LINC01864, GALP, ENSG00000266907, ZNF582, ZNF582-DT,
ZNF583, PEG3, MIMT1, ZIM2, ZNF264, AURKC, ZNF17, ZNF749, ZNF550, ZNF551, ENSG00000269026, ZNF154, ZNF671, ZNF586, ZNF418, ZNF256, ZSCAN18, ZNF329, ZNF8-ERVK3-1, ZNF8-DT, ZNF8, ERVK3-1, ZNF497, ENSG00000268230, ENSG00000269054,
ENSG00000252211, ZNF584, ENSG00000232098, ZNF132, ENSG00000269473, ZNF324, ZBTB45, TMEM18, TMEM18-DT, AC092159.3, ENSG00000232057, ADI1, LOC124907725, RSAD2, CMPK2, RNF144A, ENSG00000290050, ENSG00000236008, KIDINS220, MBOAT2, ENSG00000290023, AC093904.1, ASAP2, ADAM17, ENSG00000271855,
LOC105373418, AC082651.4, TAF1B, AC104794.2, HPCAL1, ODC1, ENSG00000257135, PDIA6, ENSG00000230952, AC099344.2, E2F6, ENSG00000239899, LOC100506405, MIR3681HG, ENSG00000290030, TRIB2, AC009486.2, NBAS, MYCN, GACAT3, CYRIA, RN7SKP168, MSGN1, RDH14, AC130814.1,
TTC32, ENSG00000271991, AC012065.1, HS1BP3-IT1, RPS13P4, TP53I3, AC009228.1, ENSG00000232963, NCOA1, CENPO, PTRHD1, LINC01381, GAREM2, CIMIP2C, MAPRE3, TMEM214, OST4, CGREF1, TCF23, DNAJC5G, PPM1G, KRTCAP3, SPATA31H1, LINC01460, LOC105374378,
RNA5SP89, NLRC4, BIRC6, LOC100271832, ENSG00000223951, RASGRP3, ENSG00000119812, PRKD3, PRKD3-DT, QPCT, RMDN2, CYP1B1, CYP1B1-AS1, LINC02613, ENSG00000271443, TTC39DP, DHX57, MORN2, MAP4K3, MAP4K3-DT, PKDCC, ENSG00000289082, ZFP36L2, LINC01126, ENSG00000252804,
PPM1B, ENSG00000273106, ENSG00000285542, AC009236.1, RPL36AP14, LINC01820, LINC02583, LOC124906002, ENSG00000284608, SOCS5, ENSG00000222005, BCYRN1, RN7SKP119, EPCAM, KCNK12, FBXO11, LOC100506235, FOXN2, LOC105374593, LOC105369165, ENSG00000289065, TSPYL6, AC092839.2, RPS27A, CLHC1,
PRORSD1P, CCDC88A, CFAP36, CCDC85A, FANCL, AC007250.1, ENSG00000225226, FAM161A, ENSG00000289247, B3GNT2, TMEM17, PELI1, MIR4434, CEP68, VTRNA2-2P, LINC03050, ENSG00000214533, ETAA1, LINC01829, CNRIP1, PROKR1, ARHGAP25, LINC01890, BMP10, RNU6-1216P,
RNA5SP96, GMCL1, TIA1, PCYOX1, TIMCC, AC022201.2, ENSG00000235035, FIGLA, ANKRD53, TEX261, LOC105374796, ENSG00000258881, AC007881.2, ZNF638, RNU6-105P, DYSF, ENSG00000289327, RAB11FIP5, AC010913.1, DUSP11, AC073046.1, ENSG00000257800, BOLA3, BOLA3-DT, MOB1A,
DCTN1, LBX2, LBX2-AS1, DQX1, HTRA2, LINC01293, TACR1-AS1, TACR1, ENSG00000182814, SUCLG1, ENSG00000289076, DNAH6, KCMF1, ENSG00000290085, RETSAT, ELMOD3, CAPG, SH2D6, AC062037.3, MAT2A, PARTICL, RNF181, ENSG00000288858, USP39, IMMT,
AC009309.1, KDM3A, RNU2-63P, LOC105374852, FABP1, EIF2AK3, EIF2AK3-DT, IGKV6D-41, ENSG00000291025, MRPS5, KCNIP3, ANKRD36C, ENSG00000291176, AC012307.1, NEURL3, LOC105373496, CNNM4, FAHD2B, ENSG00000279791, COX5B, VWA3B, YWHAQP5, MITD1, MRPL30, LONRF2,
LOC105373508, SNORD89, LOC105373514, MAP4K4, IL1R1, IL33R, IL18RAP, SLC9A2, SLC67A2, TMEM182, ENSG00000277527, LOC100631243, LOC124900520, GPR45, AC108058.1, FHL2, NCK2, UXS1, AC108868.2, GCC2-AS1, SH3RF3, ENSG00000259863, BCL2L11, AC017002.6, ANAPC1,
TMEM87B, AC093675.1, ENSG00000278962, ZC3H6, TTL, ENSG00000231747, SLC20A1, NT5DC4, IL1RN, PAX8, ZNG1B, AC104653.2, ACTR3, ACTR3-AS1, LINC01191, LOC124906194, TMEM37, SCTR-AS1, EPB41L5, LINC01101, GYPC, AC012508.1, AC012508.2, AC010976.1, LIMS2,
GPR17, POLR2D, AMMECR1L, AC012306.2, HS6ST1, LINC02572, ENSG00000286957, NOC2LP1, PTPN18, AMER3, LOC124907890, FAM168B, ENSG00000290902, AC097532.2, AC097532.3, MGAT5, CCNT2, ENSG00000224043, LCT-AS1, CXCR4, KYNU, ARHGAP15, ZEB2-AS1, ENSG00000275372, ENSG00000273537,
ENSG00000277444, ENSG00000232606, ENSG00000287115, EPC2, MMADHC, MMADHC-DT, RND3, RBM43, NMI, FMNL2, AC074099.1, GPD2, UPP2, ACVR1, UPP2-IT1, MIR6888, CD302, AC009961.4, RBMS1, MIR4785, DPP4, ENSG00000230918, COBLL1, AC019197.1, STK39,
CERS6, NOSTRIN, DHRS9, LOC124900531, SSB, MYO3B, SP5, LINC01124, ENSG00000234350, ERICH2, AC007405.4, GORASP2, DCAF17, METTL8, DLX1, LOC105373742, ITGA6, ENSG00000232788, ENSG00000230104, MAP3K20, CDCA7, LOC100289479, SP3, ENSG00000280414, WIPF1,
HOXD10, UBE2E3, ENSG00000236153, ENSG00000234663, MIR4437, ENSG00000289389, CERKL, ENSG00000260742, DNAJC10, NCKAP1, DUSP19, AC093639.2, FSIP2, ENSG00000226747, ITGAV, ENSG00000224063, ENSG00000226553, GULP1, SLC40A1, ASNSD1, ASDURF, ENSG00000286165, INPP1, ENSG00000290089, AC006460.1,
GLS, STAT1, STAT4, ENSG00000213946, HECW2-AS1, HSPE1, HSPE1-MOB4, MARS2, BOLL, SATB2, SATB2-AS1, ORC2, ENSG00000183308, NDUFB3, HYCC2, CASP8, FZD7, AC069148.1, AC064836.3, CYP20A1, ENSG00000289294, ABI2, AC080075.1, CD28, ENSG00000279220,
DYTN, KLF7, MIR7845, AC007879.2, SAILR, RPL9P14, H3P9, ENSG00000288732, LINC01953, ENSG00000289002, SPAG16, ENSG00000196096, BARD1, SNHG31, AC072062.1, PECR, TMEM169, RPL37A, RPL37A-DT, LINC01280, RNA5SP120, TNS1, MIR6809, CATIP, CATIP-AS2,
RNF25, STK36, LOC124906119, FEV, NHEJ1, ENSG00000290093, ABCB6, AC114803.1, PTPRN, ENSG00000232789, DNPEP-AS1, SPEG, SPEGNB, GMPPA, INHA, OBSL1, LOC105373888, ENSG00000231802, MIR4268, SGPP2, ENSG00000233751, ACSL3, ENSG00000234193, WDFY1, ENSG00000286239,
FAM124B, CUL3, DOCK10, AGFG1, MIR5703, SCYGR10, ENSG00000229172, CCL20, SLC16A14, SP100, LOC112268431, RNU6-451P, ENSG00000283202, ENSG00000289157, RNU6-268P, ENSG00000230385, GPR55, AC012507.3, ENSG00000235013, HTR2B, AC017104.1, AC017104.6, NMUR1, TEX44, AC104634.2,
NPPC, DIS3L2, ENSG00000204121, GIGYF2, RNU6-107P, NGEF, LOC101928881, DGKD, AC013726.1, USP40, HJURP, MSL3P1, AGAP1, GBX2, GBX2-AS1, AC112721.2, RAB17-DT, LRRFIP1, ERFE, ILKAP, HES6, AC016999.1, MIR4269, GPR35, SNED1,
FARP2, STK25, ENSG00000289555, RNA5SP122, PDCD1, AL034548.1, C20orf96, TRIB3, TBC1D20, FAM110A, RAD21L1, SNPH, FKBP1A, ENSG00000274322, MIR6869, NSFL1C, SIRPB1, ENSG00000260861, SIRPB3P, ENSG00000226644, ENSG00000286022, AL121899.4, SNRPB, CPXM1, DDRGK1,
PANK2, ENSG00000229539, RNF24, RPL21P2, AL356414.1, LINC01433, PRND, AL133396.2, TRMT6, MCM8, ENSG00000286235, MCM8-AS1, SYNCRIPP1, TMX4, ENSG00000229766, ANKEF1, SNAP25, SNAP25-AS1, MKKS, AL050403.2, ENSG00000230990, ISM1, ESF1, NDUFAF5, LOC613266,
AL121892.1, ENSG00000212555, SMIM26, ENSG00000284776, NAA20, KIZ, LOC284788, LOC105372564, LINC00261, ENSG00000230400, LOC124904963, LINC03125, NAPB, CST7, ACSS1, ENSG00000279322, AL121772.3, ENSG00000282870, FRG1BP, HM13-AS1, ABALON, TPX2, ENSG00000289492, CCM2L, ENSG00000226239,
HCK, KIF3B, ENSG00000287850, AL121583.1, ASXL1, NOL4L, AL133343.1, SNTA1, ACTL10, NECAB3, AL121906.1, XPOTP1, ITCH, ENSG00000289720, DYNLRB1, ACSS2, TRPC4AP, EDEM2, EIF6, ENSG00000235214, ENSG00000230155, FER1L4, AL035420.3, EPB41L1, AAR2,
DLGAP4, SLA2, NDRG3, MTCL2, MROH8, RPN2, SRC, CTNNBL1, SACK1D, DHX35, ENSG00000261431, AL023803.3, MAFB, PLCG1, PLCG1-AS1, MYBL2, GTSF1L, RN7SL443P, FITM2, MIR3646, KCNK15, LINC01260, AL118522.1, STK4-DT, WFDC5,
ENSG00000283142, LOC101929863, SDC4, DBNDD2, WFDC10A, TNNC2, SNX21, ACOT8, ZSWIM3, CTSA, NEURL2, PLTP, PCIF1, AL162458.1, MMP9, AL133520.1, SLC2A10, EYA2, ZMYND8, ENSG00000289895, ENSG00000234967, ENSG00000287335, AL121888.2, LINC00494, ZNFX1,
ZFAS1, KCNB1, SNAI1, PEDS1-UBE2V1, PEDS1, RN7SL672P, PARD6B, NFATC2, LINC01524, ZNF217, ENSG00000287886, AC006076.1, ENSG00000241721, ENSG00000236352, ENSG00000185834, CASS4, AL109806.2, AL157414.2, ZBP1, ANKRD60, LINC01711, NELFCD, ENSG00000285091, CTSZ, ATP5F1E,
ENSG00000289837, PRELID3B, PHACTR3, SYCP2, LOC105372705, ENSG00000275437, LOC105376995, RPL7P3, ENSG00000273812, ENSG00000289634, OGFR, ENSG00000236527, SLC17A9, ENSG00000272259, ENSG00000225978, HAR1B, ENSG00000274915, BIRC7, MIR3196, NKAIN4, ARFGAP1, STMN3, LIME1, ENSG00000273047, SLC2A4RG,
ZBTB46, DNAJC5, MIR647, MIR1914, ZNF512B, SAMD10, TCEA2, LKAAEAR1, AL121581.2, NPBWR2, LOC102724594, LOC102724652, ENSG00000277572, HSPA13, SAMSN1-AS1, NRIP1, USP25, MIR99AHG, AP001172.1, ENSG00000226580, FDPSP6, ENSG00000226043, LINC00158, MIR155HG, MRPL39,
JAM2, ATP5PF, GABPA, AP001442.1, APP-DT, RWDD2B, MAP3K7CL, ENSG00000236056, KRTAP21-3, AP000254.2, SCAF4, MIS18A, RNA5SP490, CFAP298, CFAP298-TCP10L, PAXBP1, EPCIP-AS1, IFNGR2, ENSG00000289939, TMEM50B, LINC01436, SETD4, ENSG00000236677, CBR3, CBR3-AS1,
DOP1B, MORC3, AP000692.2, ATP5MFP1, CLDN14-AS1, ENSG00000289221, CLDN14, AP000696.2, ENSG00000237646, HLCS-AS1, DSCR9, AP001432.1, KCNJ6, DSCR4, DSCR8, ENSG00000289445, LCA5L, SH3BGR, JCADP1, BACE2, MIR3197, FAM3B, RIPK4, ENSG00000289513, PRDM15,
C2CD2, ABCG1, TFF3, TFF1, UBASH3A, RNU6-1149P, ENSG00000237864, AP001053.1, CSTB, ENSG00000288593, PFKL, ENSG00000289857, ENSG00000228709, TSPEAR-AS1, ENSG00000182912, ITGB2-AS1, SLX9, LINC01547, BX322557.2, AL133493.2, PCBP3, ENSG00000205424, COL6A1, LOC128092249, AP000547.3,
TPTEP1, IL17RA, TMEM121B, LINC01664, HDHD5, HDHD5-AS1, ENSG00000229492, ENSG00000232305, CECR2, AC016026.2, MICAL3, PEX26, AC016027.1, ENSG00000288683, DGCR2, AC004471.1, SLC25A1, SEPTIN5, TBX1, RTL10, RPL8P5, COMT, DGCR8, MIR3618, MIR1306,
AC006547.2, ZDHHC8, LINC00896, RTN4R, DGCR6L, AC007663.3, KLHL22, MED15, AC007731.3, CCDC74BP1, ENSG00000290981, TMEM191A, SERPIND1, CRKL, ENSG00000285314, P2RX6, ENSG00000284130, AC002472.1, LRRC74B, ENSG00000206145, ENSG00000290799, YDJC, LOC107985532, MIR301B, MIR130B,
YPEL1, AP000553.9, RNA5SP493, MAPK1, PPM1F, TOP3B, IGLVI-70, IGLVI-68, ENSG00000249333, IGLVIV-65, ENSG00000225741, ENSG00000233720, ENSG00000227710, ENSG00000224465, IGLV1-51, IGLV3-32, IGLV3-19, ENSG00000253234, ENSG00000227755, SMARCB1, DERL3, CABIN1, SPECC1L, SPECC1L-ADORA2A, ADORA2A,
AP000355.1, GUCD1, LRRC75B, SGSM1, CRYBB2P1, RNA5SP494, MYO18B, TPST2, Z95115.2, ENSG00000226912, ENSG00000275942, ENSG00000277941, ENSG00000289489, CHEK2, ZNRF3-AS1, C22orf31, RNU6-1219P, RHBDD3, EWSR1, GAS2L1, NEFH, AC000035.1, THOC5, ENSG00000289846, ENSG00000289888,
RNF215, RNU6-564P, AC004832.4, DUSP18, MORC2, TUG1, SMTN, INPP5J, LIMK2, RNU6-1128P, PATZ1, ENSG00000213888, SFI1, RPS26P59, PRR14L, ENSG00000227813, ENSG00000230866, ENSG00000234626, ENSG00000236054, ISX, LINC01399, MIR3909, MIR6069, RASD2, ENSG00000288777,
APOL6, Z95114.4, APOL2, Z82215.1, MYH9-DT, TST, ENSG00000235237, SSTR3, RAC2, CARD10, TRIOBP, MICALL1, AL031587.3, AL031587.4, PLA2G6, TPTEP2-CSNK1E, ENSG00000291015, KCNJ4, DNAL4, CBX6, ENSG00000288106, APOBEC3H, LOC124905119, SYNGR1, MGAT3-AS1,
RPS19BP1, TMA7B, MRTFA-AS1, RPL4P6, EP300, EP300-AS1, TOB2, ENSG00000289841, CCDC134, ENSG00000184068, TNFRSF13C, CENPM, SLC25A5P1, NAGA, Z99716.2, NDUFA6, NDUFA6-DT, AL021878.2, LINC01315, SERHL, SERHL2, POLDIP3, Z93241.1, RNU12, TTLL1-AS1,
SCUBE1-AS1, ENSG00000180150, EFCAB6, EFCAB6-DT, PNPLA3, PRR5, PRR5-ARHGAP8, KIAA0930, LOC730668, AL121672.1, ENSG00000235159, ENSG00000289044, ENSG00000197182, TTC38, GRAMD4, LINC00898, EPIC1, NHIP, MIR3667HG, LOC105377205, ZBED4, ALG12, CRELD2, PANX2, AL022328.3,
MAPK11, CR559946.1, PPP6R2, SBF1, SCO2, TYMP, CIMAP1B, ENSG00000273272, ENSG00000289947, KLHDC7B-DT, ENSG00000251322, ENSG00000144455, ITPR1-DT, EGOT, ENSG00000275981, ITPR1, BHLHE40, BHLHE40-AS1, ARL8B, SSUH2, ENSG00000291007, THUMPD3, AC026191.1, MTMR14, OGG1,
CAMK1, TADA3, ARPC4, ARPC4-TTLL3, IL17RC, ENSG00000288550, PRRT3, AC022007.1, IRAK2, ENSG00000272410, GHRL, HRH1, LOC102723663, RPL13AP27, AC022001.2, TAMM41, RPL32, ENSG00000223398, LINC00620, WNT7A, ENSG00000235629, NR2C2, FGD5-AS1, SH3BP5-AS1, RNU6-454P,
EAF1, METTL6, LINC00690, PLCL2, ENSG00000226441, KAT2B, ENSG00000223791, UBE2E1, THRB, ENSG00000228791, RARB, CMC1, GPD1L, CMTM7, FBXL2, LOC124909362, UBP1, RNU6-1301P, PLCD1, DLEC1, ACVR2B, ACVR2B-AS1, SCN5A, ENSG00000231243, ENSG00000284669,
AC092053.6, AC099332.1, MYRIP, EIF1B, ENTPD3-AS1, ENSG00000291315, RPL14, ENSG00000289169, CCK, AC018358.1, VIPR1, ZBTB47, ENSG00000230084, LOC124906232, KRABD1-AS1, KRABD1, ENSG00000273291, POMGNT2, MIR138-1, ZNF445, TMEM42, MIR564, TMEM158, LARS2, LIMD1,
CCR9, ENSG00000236930, ENSG00000226933, CCR1, ENSG00000288724, CCR5, LINC02009, ALS2CL, TMIE, PRSS43P, NBEAL2, SNORD13P3, SCAP, DHX30, RPS27P30, CDC25A, CCDC51, TMA7, TREX1, COL7A1, SLC26A6, NCKIPSD, MIR425, MIR191, CCDC71
